Organism: Saccharomyces cerevisiae S288C
Source: Gene Ontology annotations
Aspect: molecular function
Evidence codes: IBA biological aspect of ancestor; IDA direct assay; IEA electronic annotation; IGI genetic interaction; NAS non-traceable author statement

Genes annotated directly (6):
- BSC5 (Bsc5p): enables, IBA
- BUL1: enables, IGI with RSP5 PMID:11352928; IGI with BUL2 PMID:11352928; IBA
- BUL2: enables, IGI with RSP5 PMID:11352928; IGI with BUL1 PMID:11352928; IBA
- HUL5: enables, IDA PMID:17190603
- RSP5: enables, IDA (part of free ubiquitin chain polymerization) PMID:19153599
- UFD2: enables, IDA PMID:10089879; IEA; IBA

Complexes and other annotated entities (2):
- RSP5-BUL1 ubiquitin ligase complex: enables, NAS PMID:8668140
- RSP5-BUL2 ubiquitin ligase complex: enables, NAS PMID:8668140

GO term: ubiquitin-ubiquitin ligase activity
Isoenergetic transfer of ubiquitin from one protein to an existing ubiquitin chain via the reaction X-ubiquitin + Y-ubiquitin = Y-ubiquitin-ubiquitin + X, where both the X-ubiquitin and Y-ubiquitin-ubiquitin linkages are thioester bonds between the C-terminal glycine of ubiquitin and a sulfhydryl side group of a cysteine residue.
Identifier: GO:0034450
Synonyms: E4
Parent terms: is a ubiquitin protein ligase activity
